Relations of Homo sapiens MRPS14 in curated interaction databases, through Pathway Commons

MRPS14 interacts with AARS2 (BioGRID) [PMID 34079125]; ABT1 (BioGRID) [PMID 33961781]; ACAD9 (BioGRID) [PMID 32877691]; AMOTL1 (BioGRID) [PMID 24981860]; APOBEC3D (BioGRID) [PMID 33961781]; ATAD3A (IntAct) [PMID 22453275]; AUH (BioGRID) [PMID 32877691]; AURKAIP1 (IntAct/BioGRID) [PMID 29568061, 32737313, 33961781]; AXL (IntAct/BioGRID) [PMID 31980649]; BMI1 (IntAct) [PMID 34316702]; BRD1 (IntAct/BioGRID) [PMID 27142060]; C1QBP (BioGRID) [PMID 32877691]; C8orf82 (BioGRID) [PMID 32877691]; CBX6 (BioGRID) [PMID 33961781]; CCDC90B (BioGRID) [PMID 32877691]; CCNF (BioGRID) [PMID 36114006]; CDC14B (BioGRID) [PMID 27432908]; CDK9 (BioGRID) [PMID 26209609]; CEP250 (BioGRID) [PMID 23443559]; CFTR (IntAct) [PMID 36012204]; CHCHD1 (IntAct/BioGRID) [PMID 32737313, 32877691]; COX15 (BioGRID) [PMID 22939629, 32877691]; COX8A (BioGRID) [PMID 34079125]; CRYZ (BioGRID) [PMID 32877691]; CS (BioGRID) [PMID 32877691, 34079125].
MRPS14 interacts with CUL9 (BioGRID) [PMID 31343991]; DAP3 (IntAct/BioGRID) [PMID 24981860, 32737313]; DDX28 (BioGRID) [PMID 32877691]; DDX56 (IntAct/BioGRID) [PMID 17353931]; DHX30 (BioGRID) [PMID 32877691]; DLST (IntAct/BioGRID) [PMID 29128334]; DNAJA3 (BioGRID) [PMID 33957083]; DNAJC15 (BioGRID) [PMID 33957083]; DNAJC19 (BioGRID) [PMID 33957083]; DOCK6 (BioGRID) [PMID 32203420]; E2F4 (BioGRID) [PMID 35253629]; EFTUD2 (BioGRID) [PMID 28515276]; ELAVL1 (BioGRID) [PMID 29395067]; ERBB3 (IntAct/BioGRID) [PMID 24189400]; ESR1 (IntAct/BioGRID) [PMID 31527615]; EXD2 (BioGRID) [PMID 32877691]; FASTKD2 (BioGRID) [PMID 32877691]; FASTKD3 (BioGRID) [PMID 32877691]; FASTKD5 (BioGRID) [PMID 32877691]; FBXO7 (BioGRID) [PMID 27503909]; FBXW7 (BioGRID) [PMID 33658012]; FBXW8 (BioGRID) [PMID 31343991]; FGF17 (BioGRID) [PMID 33961781]; FGFR1 (IntAct/BioGRID) [PMID 31980649]; FGFR3 (IntAct) [PMID 32814053].
MRPS14 interacts with FHIP2B (IntAct) [PMID 34882091]; FLOT2 (BioGRID) [PMID 22939629]; GADD45GIP1 (IntAct) [PMID 32737313]; GATD3 (BioGRID) [PMID 32877691]; GFM1 (IntAct/BioGRID) [PMID 32737313, 32877691]; GFM2 (BioGRID) [PMID 32877691]; GRB7 (IntAct/BioGRID) [PMID 31980649]; GRSF1 (BioGRID) [PMID 29395067, 32877691]; GSN (IntAct) [PMID 32814053]; H1-7 (BioGRID) [PMID 33961781]; H4C1 (BioGRID) [PMID 33961781]; H4C11 (BioGRID) [PMID 33961781]; H4C12 (BioGRID) [PMID 33961781]; H4C13 (BioGRID) [PMID 33961781]; H4C14 (BioGRID) [PMID 33961781]; H4C15 (BioGRID) [PMID 33961781]; H4C16 (BioGRID) [PMID 33961781]; H4C2 (BioGRID) [PMID 33961781]; H4C3 (BioGRID) [PMID 33961781]; H4C4 (BioGRID) [PMID 33961781]; H4C5 (BioGRID) [PMID 33961781]; H4C6 (BioGRID) [PMID 33961781]; H4C8 (BioGRID) [PMID 33961781]; H4C9 (BioGRID) [PMID 33961781]; HINT2 (BioGRID) [PMID 32877691].
MRPS14 interacts with HNF4A (BIND) [PMID 14988562]; HNRNPU (IntAct/BioGRID) [PMID 26496610]; HSCB (BioGRID) [PMID 33957083]; HSPD1 (IntAct/BioGRID) [PMID 29568061]; IGF2BP2 (BioGRID) [PMID 29395067]; IKBKE (IntAct) [PMID 17353931]; ILF3 (BioGRID) [PMID 22939629]; JUN (IntAct) [PMID 25609649]; KLF12 (IntAct/BioGRID) [PMID 35140242]; KLF15 (IntAct/BioGRID) [PMID 35140242]; KLF4 (IntAct/BioGRID) [PMID 35140242]; LARP7 (BioGRID) [PMID 29845934]; LIN28A (BioGRID) [PMID 33961781]; LONP1 (BioGRID) [PMID 32877691]; LRPPRC (BioGRID) [PMID 32877691]; MAP1LC3A (IntAct) [PMID 20562859]; MAP4K3 (BioGRID) [PMID 32640226]; MAST1 (IntAct/BioGRID) [PMID 32707033]; MCF2L2 (IntAct/BioGRID) [PMID 32203420]; MCU (BioGRID) [PMID 32877691]; MCUB (BioGRID) [PMID 32877691]; MCUR1 (BioGRID) [PMID 32877691]; MDH2 (BioGRID) [PMID 32877691]; MEPCE (BioGRID) [PMID 29845934]; METTL15 (BioGRID) [PMID 32877691].
MRPS14 interacts with METTL17 (BioGRID) [PMID 32877691]; MEX3B (BioGRID) [PMID 29395067]; MGST3 (IntAct) [PMID 29568061]; MKI67 (IntAct/BioGRID) [PMID 26949251]; MPV17 (BioGRID) [PMID 22939629]; MRM1 (BioGRID) [PMID 29568061]; MRPL10 (IntAct) [PMID 32737313]; MRPL11 (IntAct/BioGRID) [PMID 32737313, 32877691]; MRPL12 (IntAct) [PMID 32737313]; MRPL13 (IntAct) [PMID 32737313]; MRPL14 (IntAct/BioGRID) [PMID 22939629, 32737313]; MRPL15 (IntAct) [PMID 32737313]; MRPL16 (IntAct) [PMID 32737313]; MRPL17 (IntAct) [PMID 32737313]; MRPL18 (BioGRID) [PMID 33961781]; MRPL19 (IntAct) [PMID 32737313]; MRPL2 (IntAct) [PMID 32737313]; MRPL20 (IntAct) [PMID 32737313]; MRPL21 (IntAct) [PMID 32737313]; MRPL23 (IntAct/BioGRID) [PMID 22939629, 32737313]; MRPL24 (IntAct) [PMID 32737313]; MRPL27 (IntAct) [PMID 32737313]; MRPL28 (IntAct) [PMID 32737313]; MRPL3 (IntAct) [PMID 32737313]; MRPL30 (IntAct) [PMID 32737313].
MRPS14 interacts with MRPL32 (IntAct) [PMID 32737313]; MRPL33 (IntAct) [PMID 32737313]; MRPL34 (IntAct) [PMID 32737313]; MRPL35 (IntAct) [PMID 32737313]; MRPL36 (IntAct) [PMID 32737313]; MRPL37 (IntAct) [PMID 32737313]; MRPL38 (IntAct) [PMID 32737313]; MRPL39 (IntAct) [PMID 32737313]; MRPL4 (IntAct) [PMID 32737313]; MRPL40 (IntAct) [PMID 32737313]; MRPL41 (IntAct) [PMID 32737313]; MRPL42 (IntAct) [PMID 32737313]; MRPL43 (IntAct) [PMID 32737313]; MRPL44 (IntAct) [PMID 32737313]; MRPL45 (IntAct) [PMID 32737313]; MRPL46 (IntAct) [PMID 32737313]; MRPL47 (IntAct) [PMID 32737313]; MRPL48 (IntAct) [PMID 32737313]; MRPL49 (IntAct) [PMID 32737313]; MRPL50 (IntAct) [PMID 32737313]; MRPL51 (IntAct) [PMID 32737313]; MRPL53 (IntAct) [PMID 32737313]; MRPL54 (IntAct) [PMID 32737313]; MRPL55 (IntAct) [PMID 32737313]; MRPL57 (IntAct) [PMID 32737313].
MRPS14 interacts with MRPL58 (IntAct/BioGRID) [PMID 20186120, 32737313, 32877691]; MRPL9 (IntAct) [PMID 32737313]; MRPS10 (IntAct/BioGRID) [PMID 22939629, 24981860, 32737313]; MRPS11 (IntAct/BioGRID) [PMID 22939629, 28514442, 32737313, 33961781]; MRPS12 (IntAct/BioGRID) [PMID 32737313, 32877691]; MRPS15 (IntAct/BioGRID) [PMID 28514442, 32737313, 33961781]; MRPS16 (IntAct/BioGRID) [PMID 24981860, 32737313]; MRPS17 (IntAct/BioGRID) [PMID 24981860, 32737313, 33961781]; MRPS18A (IntAct) [PMID 32737313]; MRPS18B (IntAct/BioGRID) [PMID 32737313, 33961781]; MRPS18C (IntAct/BioGRID) [PMID 32737313, 33961781]; MRPS2 (IntAct/BioGRID) [PMID 24981860, 26186194, 32737313, 33961781]; MRPS21 (IntAct) [PMID 32737313]; MRPS22 (IntAct) [PMID 32737313]; MRPS23 (IntAct/BioGRID) [PMID 24981860, 32737313, 33961781]; MRPS24 (IntAct/BioGRID) [PMID 24981860, 32737313, 33961781]; MRPS25 (IntAct/BioGRID) [PMID 32737313, 33961781]; MRPS26 (IntAct/BioGRID) [PMID 32737313, 32877691, 33961781]; MRPS27 (IntAct/BioGRID) [PMID 28514442, 32737313, 33961781]; MRPS28 (IntAct/BioGRID) [PMID 24981860, 32737313]; MRPS30 (IntAct) [PMID 32737313]; MRPS31 (IntAct/BioGRID) [PMID 24981860, 26186194, 28514442, 32737313, 33961781]; MRPS33 (IntAct) [PMID 32737313]; MRPS34 (IntAct/BioGRID) [PMID 24981860, 28514442, 32737313, 33961781]; MRPS35 (IntAct/BioGRID) [PMID 24981860, 32737313].
MRPS14 interacts with MRPS5 (IntAct) [PMID 32737313]; MRPS6 (IntAct/BioGRID) [PMID 32737313, 33961781]; MRPS7 (IntAct/BioGRID) [PMID 24981860, 32737313, 33961781]; MRPS9 (IntAct/BioGRID) [PMID 32737313, 33961781]; MRRF (BioGRID) [PMID 32877691]; MTA2 (IntAct/BioGRID) [PMID 31980649]; MTERF3 (BioGRID) [PMID 32877691]; MTFMT (BioGRID) [PMID 32877691]; MTG2 (BioGRID) [PMID 32877691]; MTIF2 (BioGRID) [PMID 32877691]; MTIF3 (BioGRID) [PMID 32877691]; MTNAP1 (BioGRID) [PMID 32877691]; MTRES1 (BioGRID) [PMID 32877691]; MTRF1 (BioGRID) [PMID 32877691]; MTRF1L (BioGRID) [PMID 32877691]; MTRFR (BioGRID) [PMID 32877691]; MYC (BioGRID) [PMID 35013218, 36424410]; MYCN (BioGRID) [PMID 35013218]; NGRN (BioGRID) [PMID 32877691]; NOL12 (BioGRID) [PMID 26186194]; NR3C1 (BioGRID) [PMID 31182584]; OBSL1 (BioGRID) [PMID 31343991]; OCRL (BioGRID) [PMID 32203420]; OTC (BioGRID) [PMID 32877691]; PDHA1 (BioGRID) [PMID 34079125].
MRPS14 interacts with PDK1 (IntAct/BioGRID) [PMID 29568061]; PINX1 (IntAct) [PMID 17353931]; PLEKHA4 (BioGRID) [PMID 31091453]; PMPCA (BioGRID) [PMID 32877691]; PMPCB (BioGRID) [PMID 32877691]; PRR3 (BioGRID) [PMID 33961781]; PSME3 (BioGRID) [PMID 35271311]; PTCD3 (IntAct) [PMID 32737313]; PTPRR (IntAct/BioGRID) [PMID 31980649]; RAB5C (IntAct/BioGRID) [PMID 26496610]; RBM39 (BioGRID) [PMID 28302793]; RBM42 (IntAct/BioGRID) [PMID 28514442]; RBMS2 (BioGRID) [PMID 33961781]; RC3H2 (BioGRID) [PMID 30209976]; RECQL4 (BioGRID) [PMID 29229926]; REPIN1 (BioGRID) [PMID 24981860]; REXO4 (BioGRID) [PMID 24981860]; RHOG (BioGRID) [PMID 31871319]; RMND1 (BioGRID) [PMID 32877691]; RNF123 (BioGRID) [PMID 33961781]; RPL10 (BioGRID) [PMID 33961781]; RPL13 (BioGRID) [PMID 33961781]; RPL13A (BioGRID) [PMID 33961781]; RPL17 (BioGRID) [PMID 33961781]; RPL19 (BioGRID) [PMID 33961781].
MRPS14 interacts with RPL23 (BioGRID) [PMID 22939629]; RPL23A (BioGRID) [PMID 33961781]; RPL3 (BioGRID) [PMID 33961781]; RPL31 (BioGRID) [PMID 33961781]; RPL35 (BioGRID) [PMID 33961781]; RPL6 (IntAct/BioGRID) [PMID 26186194, 28514442]; RPS15A (BioGRID) [PMID 22939629, 26344197]; RPS2 (BioGRID) [PMID 26344197]; RPS8 (IntAct/BioGRID) [PMID 26186194, 28514442]; RPUSD3 (BioGRID) [PMID 32877691]; RPUSD4 (BioGRID) [PMID 32877691]; SCO1 (IntAct/BioGRID) [PMID 29568061]; SLC25A10 (BioGRID) [PMID 22939629]; SLC25A12 (BioGRID) [PMID 32877691]; SLIRP (BioGRID) [PMID 32877691]; SNRNP70 (IntAct/BioGRID) [PMID 28514442, 29802200]; SRC (IntAct/BioGRID) [PMID 31980649]; SRP14 (BioGRID) [PMID 33961781]; SRSF1 (BioGRID) [PMID 33961781]; SRSF7 (BioGRID) [PMID 33961781]; SSBP1 (IntAct/BioGRID) [PMID 22453275, 32877691]; SURF1 (BioGRID) [PMID 32877691]; TACO1 (BioGRID) [PMID 32877691]; TATDN3 (BioGRID) [PMID 33961781]; TBRG4 (BioGRID) [PMID 32877691].
MRPS14 interacts with TEFM (BioGRID) [PMID 32877691]; TFAM (IntAct/BioGRID) [PMID 22453275, 32877691]; TLX1 (IntAct/BioGRID) [PMID 35140242]; TMEM70 (BioGRID) [PMID 32877691]; TP53 (BioGRID) [PMID 23443559]; TRA2A (IntAct/BioGRID) [PMID 26186194, 28514442]; TRMT10B (IntAct/BioGRID) [PMID 26186194, 28514442, 33961781]; TRMT61B (IntAct/BioGRID) [PMID 29568061]; TRUB2 (BioGRID) [PMID 32877691]; TSFM (BioGRID) [PMID 32877691]; TUBGCP3 (BioGRID) [PMID 23443559]; TUBGCP4 (BioGRID) [PMID 23443559]; TUFM (BioGRID) [PMID 22939629, 32877691]; UBAC1 (BioGRID) [PMID 33961781]; UBE2O (BioGRID) [PMID 36273042]; UBQLN1 (IntAct) [PMID 32814053]; USP42 (IntAct/BioGRID) [PMID 19615732]; VWA8 (BioGRID) [PMID 32877691]; XRN2 (BioGRID) [PMID 29395067]; YBX1 (IntAct) [PMID 22118625]; ZC3H3 (BioGRID) [PMID 26186194, 33961781]; ZC3HAV1 (BioGRID) [PMID 29395067]; ZFC3H1 (IntAct/BioGRID) [PMID 28514442]; ZNF274 (IntAct/BioGRID) [PMID 28514442]; ZRANB1 (BioGRID) [PMID 35944360].
MRPS14 is in a complex with AURKAIP1 (IntAct) [PMID 14681455, 25838379, 26789594, 27023846]; CHCHD1 (IntAct) [PMID 14681455, 25838379, 26789594, 27023846]; DAP3 (IntAct/CORUM) [PMID 14681386, 14681455, 25838379, 26789594, 27023846]; KGD4 (CORUM) [PMID 14681386]; LACTB (CORUM) [PMID 14681386]; MRPL1 (CORUM) [PMID 14681386]; MRPL10 (CORUM) [PMID 14681386]; MRPL11 (CORUM) [PMID 14681386]; MRPL12 (CORUM) [PMID 14681386]; MRPL13 (CORUM) [PMID 14681386]; MRPL14 (CORUM) [PMID 14681386]; MRPL15 (CORUM) [PMID 14681386]; MRPL16 (CORUM) [PMID 14681386]; MRPL17 (CORUM) [PMID 14681386]; MRPL18 (CORUM) [PMID 14681386]; MRPL19 (CORUM) [PMID 14681386]; MRPL2 (CORUM) [PMID 14681386]; MRPL20 (CORUM) [PMID 14681386]; MRPL21 (CORUM) [PMID 14681386]; MRPL22 (CORUM) [PMID 14681386]; MRPL23 (CORUM) [PMID 14681386]; MRPL24 (CORUM) [PMID 14681386]; MRPL27 (CORUM) [PMID 14681386]; MRPL28 (CORUM) [PMID 14681386]; MRPL3 (CORUM) [PMID 14681386].
MRPS14 is in a complex with MRPL30 (CORUM) [PMID 14681386]; MRPL32 (CORUM) [PMID 14681386]; MRPL33 (CORUM) [PMID 14681386]; MRPL34 (CORUM) [PMID 14681386]; MRPL35 (CORUM) [PMID 14681386]; MRPL36 (CORUM) [PMID 14681386]; MRPL37 (CORUM) [PMID 14681386]; MRPL38 (CORUM) [PMID 14681386]; MRPL39 (CORUM) [PMID 14681386]; MRPL4 (CORUM) [PMID 14681386]; MRPL40 (CORUM) [PMID 14681386]; MRPL41 (CORUM) [PMID 14681386]; MRPL42 (CORUM) [PMID 14681386]; MRPL43 (CORUM) [PMID 14681386]; MRPL44 (CORUM) [PMID 14681386]; MRPL45 (CORUM) [PMID 14681386]; MRPL46 (CORUM) [PMID 14681386]; MRPL47 (CORUM) [PMID 14681386]; MRPL48 (CORUM) [PMID 14681386]; MRPL49 (CORUM) [PMID 14681386]; MRPL50 (CORUM) [PMID 14681386]; MRPL51 (CORUM) [PMID 14681386]; MRPL52 (CORUM) [PMID 14681386]; MRPL53 (CORUM) [PMID 14681386]; MRPL54 (CORUM) [PMID 14681386].
MRPS14 is in a complex with MRPL55 (CORUM) [PMID 14681386]; MRPL9 (CORUM) [PMID 14681386]; MRPS10 (IntAct/CORUM) [PMID 14681386, 14681455, 25838379, 26789594, 27023846]; MRPS11 (IntAct/CORUM) [PMID 14681386, 14681455, 25838379, 26789594, 27023846]; MRPS12 (IntAct/CORUM) [PMID 14681386, 14681455, 25838379, 26789594, 27023846]; MRPS15 (IntAct/CORUM) [PMID 14681386, 14681455, 25838379, 26789594, 27023846]; MRPS16 (IntAct/CORUM) [PMID 14681386, 14681455, 25838379, 26789594, 27023846]; MRPS17 (IntAct/CORUM) [PMID 14681386, 14681455, 25838379, 26789594, 27023846]; MRPS18A (CORUM) [PMID 14681386]; MRPS18B (IntAct/CORUM) [PMID 14681386, 14681455, 25838379, 26789594, 27023846]; MRPS18C (IntAct/CORUM) [PMID 14681386, 14681455, 25838379, 26789594, 27023846]; MRPS2 (IntAct/CORUM) [PMID 14681386, 14681455, 25838379, 26789594, 27023846]; MRPS21 (IntAct/CORUM) [PMID 14681386, 14681455, 25838379, 26789594, 27023846]; MRPS22 (IntAct/CORUM) [PMID 14681386, 14681455, 25838379, 26789594, 27023846]; MRPS23 (IntAct/CORUM) [PMID 14681386, 14681455, 25838379, 26789594, 27023846]; MRPS24 (IntAct/CORUM) [PMID 14681386, 14681455, 25838379, 26789594, 27023846]; MRPS25 (IntAct/CORUM) [PMID 14681386, 14681455, 25838379, 26789594, 27023846]; MRPS26 (IntAct/CORUM) [PMID 14681386, 14681455, 25838379, 26789594, 27023846]; MRPS27 (IntAct/CORUM) [PMID 14681386, 14681455, 25838379, 26789594, 27023846]; MRPS28 (IntAct/CORUM) [PMID 14681386, 14681455, 25838379, 26789594, 27023846]; MRPS30 (CORUM) [PMID 14681386]; MRPS31 (IntAct/CORUM) [PMID 14681386, 14681455, 25838379, 26789594, 27023846]; MRPS33 (IntAct/CORUM) [PMID 14681386, 14681455, 25838379, 26789594, 27023846]; MRPS34 (IntAct/CORUM) [PMID 14681386, 14681455, 25838379, 26789594, 27023846]; MRPS35 (IntAct/CORUM) [PMID 14681386, 14681455, 25838379, 26789594, 27023846].
MRPS14 is in a complex with MRPS5 (IntAct/CORUM) [PMID 14681386, 14681455, 25838379, 26789594, 27023846]; MRPS6 (IntAct/CORUM) [PMID 14681386, 14681455, 25838379, 26789594, 27023846]; MRPS7 (IntAct/CORUM) [PMID 14681386, 14681455, 25838379, 26789594, 27023846]; MRPS9 (IntAct/CORUM) [PMID 14681386, 14681455, 25838379, 26789594, 27023846]; PTCD3 (IntAct) [PMID 14681455, 25838379, 26789594, 27023846].